# intestinal hypomagnesemia 1

Organism: Homo sapiens
Source: Rat Genome Database disease ontology annotations
Evidence codes: EXP inferred from experiment; IAGP association of genotype and phenotype

A hypomagnesemia characterized by very low serum magnesium levels due to defects in intestinal absorption and kidney excretion and secondary hypocalcemia that has material basis in homozygous or compound heterozygous mutations in the TRPM6 gene on chromosome 9q21.

Genes annotated directly (2):
- TRPM7 (transient receptor potential cation channel subfamily M member 7): IAGP from ClinVar
- TRPM6 (transient receptor potential cation channel subfamily M member 6): EXP from CTD; IAGP from ClinVar; IAGP from OMIM; 5 more

Identifier: DOID:0060883
Synonyms: HOMG1; HSH; hypomagnesemia caused by selective magnesium malabsorption; hypomagnesemia intestinal type 1; hypomagnesemia with secondary hypocalcemia; hypomagnesemic tetany
Parent terms: is a primary hypomagnesemia; is a Hypocalcemia
